Palmatine chloride
Homo sapiens, DSigDB

Evidence: PubChem bioassay activity

Targets (5):
- HCRTR1 (hypocretin receptor 1)
- RAD52 (RAD52 DNA repair protein): AC50_uM 5.19 uM
- RAD54L (RAD54 like)
- SLC5A7 (solute carrier family 5 member 7)
- TDP1 (tyrosyl-DNA phosphodiesterase 1): Potency 3.2643 uM; Potency 5.1735 uM
